TOTAL CHOLESTEROL LEVELS
Homo sapiens, Enrichr library GWAS Catalog 2025

Set type: genes mapped to variants associated with a trait
Resource: https://www.ebi.ac.uk/gwas

Genes (217):
PTGDR, FADS1, SCARB1, LTBP1, APOC2, DNAJC13, TNK2, PGS1, CHD6, ZFPM1, HEATR1, A2ML1, PKD1L3, ASAP3, SPMIP7, BRWD1, COL18A1, ABCB11, OIT3, MTARC1, EVI5, ATXN2, APOB, RAF1, GAS6,
LIPC, TCEA3, CILP2, B4GALNT3, SLC39A8, HLA-DQA2, UBC, M6PR, ALDH1A2, TXNL4B, LPA, RPS6, HNF1A, RAB2A, APOC1, VIM, ABHD11, CLEC17A, ADH1C, GPAM, SORT1, ABCG8, KPNB1, SPTY2D1, SAMM50,
NPEPPS, ABCA6, A1CF, ASGR1, MARCHF8, JAK2, TRPS1, CAPZA1, ANGPTL3, UBE2L3, PNPLA3, APOC3, DACH1, ACVR1C, SMC6, PHLDB1, CETP, CSNK1G3, RBM47, EYA3, CUBN, HS1BP3, PRR20A, SPRED2, HAPLN4,
TTC39B, FAM117B, YPEL5, ABR, ALOX5, LPL, NPC1L1, ARHGEF15, DOCK7, ST3GAL4, MAGI2, ZPR1, TXNDC16, FMN2, DENND2B, PLEC, PCSK9, ILRUN, MAFB, CCDC170, SBF2, TRIB1, PARP9, HMGCR, HP,
POC5, TOM1, INTS10, ASCC3, CREB3L2, ANKDD1B, EHBP1, ABO, RDH14, UBASH3B, LRPAP1, IFT172, MLXIPL, ZHX3, UGT1A6, RPP14, MYLIP, RPL23A, NF1, HLA-DQB1, APOE, GCKR, TOP1, RGS12, ANGPTL8,
DOCK6, HPR, COL4A2, TECTB, FN1, HAVCR1, UBE3B, FCGRT, TRAM2, MACO1, ABCB4, ACOXL, NR1I2, UCMA, ITSN2, PEX14, PBX4, HNF4A, SERPINA1, CDK6, FRK, FADS3, PSD3, AKNA, PRKCE,
LCAT, CACNA1G, RPS11, NAT2, ARID1A, ABCA1, AMPD3, CYP7A1, HERPUD1, CELSR2, SOCS4, TIMD4, PPP1R3B, UBXN2B, DHODH, DNMT3B, ELF1, TMEM17, N4BP2L1, ITGA1, IKZF1, IL38, ACSM6, GLIS3, THOP1,
ALK, PHC1, TMPRSS11E, CDK2AP1, SOX17, PMFBP1, FADS2, BUD13, VLDLR, ERGIC3, APOA4, LIPG, HBS1L, CYP2C8, LDLRAP1, IRF2BP2, ELOC, NFE2L3, KPNA4, HBB, PROX2, ASGR2, PLXDC2, LDLR, CMTM6,
GAB2, ADM, ADCY5, PRR36, APOA5, DNAH11, PHGDH, DMTN, GFI1, APOA1, CELF1, PID1, TIMCC, KLHL8, KCNS3, SMARCA4, INSIG2
